succinate:proton symporter activity
Schizosaccharomyces pombe, Gene Ontology annotations

Enables the transfer of a solute or solutes from one side of a membrane to the other according to the reaction: succinate(out) + H+(out) = succinate(in) + H+(in).

Identifier: GO:0097434
Synonyms: succinate:hydrogen symporter activity
Parent terms: is a succinate transmembrane transporter activity; is a solute:proton symporter activity
Aspect: molecular function
Evidence codes: IDA direct assay

Genes annotated directly (1):
- mae1 (plasma membrane malate/succinate:proton symporter Mae1): enables, IDA PMID:1293882
